Disease: Cerebrocostomandibular syndrome
Species: Homo sapiens
Database: Orphanet rare diseases and associated genes
Description: Cerebro-costo-mandibular syndrome (CCMS) is characterized at birth by posterior rib gaps and orofacial anomalies reminiscent of Pierre Robin syndrome that include palatal defects (short hard palate, absent soft palate, absent uvula), micrognathia and glossoptosis.
Identifier: ORPHA:1393
Parent terms: is a Dysostosis with predominant vertebral and costal involvement; is a Syndrome or malformation associated with head and neck malformations; is a Multiple congenital anomalies/dysmorphic syndrome-intellectual disability; is a Genetic multiple congenital anomalies/dysmorphic syndrome-intellectual disability; is a Genetic syndrome or malformation associated with head and neck malformations

Associated genes (1):
- SNRPB (small nuclear ribonucleoprotein polypeptides B and B1): disease-causing germline mutation(s), PMID:25047197
